microRNA set: NDUFA11
Species: Homo sapiens
Database: miEAA, miRTarBase mature

microRNAs (17):
hsa-miR-6847-5p, hsa-miR-4533, hsa-miR-4467, hsa-miR-3937, hsa-miR-4669, hsa-miR-3657, hsa-miR-4726-5p, hsa-miR-3173-3p, hsa-miR-3689d, hsa-miR-4640-5p, hsa-miR-3650, hsa-miR-4476, hsa-miR-3960, hsa-miR-6876-5p, hsa-miR-6891-5p, hsa-miR-8072, hsa-miR-6851-5p
